alpi
Homo sapiens, Harmonizome dataset GeneRIF Biological Term Annotations

alkaline phosphatase, intestinal. There are at least four distinct but related alkaline phosphatases: intestinal, placental, placental-like, and liver/bone/kidney (tissue non-specific). The intestinal alkaline phosphatase gene encodes a digestive brush-border enzyme. This enzyme is a component of the gut mucosal defense system and is thought to function in the detoxification of lipopolysaccharide, and in the prevention of bacterial translocation in the gut. [provided by RefSeq, Dec 2014] (NCBI Entrez Gene Database, 248)

Set type: biological term
Association: gene-biological term associations from literature-supported statements describing functions of genes
Measurement: association by literature curation

Genes (3):
- ALPI (alkaline phosphatase, intestinal)
- HNF4A (hepatocyte nuclear factor 4 alpha)
- KLF5 (KLF transcription factor 5)
